Organism: Homo sapiens
Source: DSigDB
Evidence: PubChem bioassay activity

Targets (17):
- UHRF1 (ubiquitin like with PHD and ring finger domains 1)
- POLH (DNA polymerase eta): Potency 7.0795 uM; Potency 19.0115 uM
- APAF1 (apoptotic peptidase activating factor 1): EC50_Mean 9.08 uM
- POLI (DNA polymerase iota): Potency 7.5193 uM; Potency 50.1187 uM
- PLCG1 (phospholipase C gamma 1): IC50 1.212 uM
- PLCB3 (phospholipase C beta 3)
- POLK (DNA polymerase kappa): Potency 4.7444 uM; Potency 50.1187 uM
- PTPN5 (protein tyrosine phosphatase non-receptor type 5)
- PSIP1 (PC4 and SRSF1 interacting protein 1): IC50 0.75902 uM; IC50 2.892 uM
- GRK2 (G protein-coupled receptor kinase 2)
- SUMO1 (small ubiquitin like modifier 1): IC50_Mean 1.48 uM
- PABPC1 (poly(A) binding protein cytoplasmic 1)
- MBD2 (methyl-CpG binding domain protein 2)
- PRMT1 (protein arginine methyltransferase 1)
- GLS (glutaminase): Potency 12.5893 uM
- CTDSP1 (CTD small phosphatase 1)
- DNMT1 (DNA methyltransferase 1)

Compound: CEFIXIME
